Organism: Candida albicans SC5314
Source: Gene Ontology annotations
Aspect: cellular component
Evidence codes: IEA electronic annotation

Genes annotated directly (1):
- CDC10 (septin): located in, IEA

GO term: prospore septin ring
A tight ring-shaped structure that forms in the division plane at the site of cytokinesis in a prospore; composed of septins as well as septin-associated proteins.
Identifier: GO:0032169
Parent terms: is a septin ring; is a cleavage apparatus septin structure; part of ascospore-type prospore
